Organism: Mus musculus
Source: miEAA, GO Annotations indirect mature

microRNAs (20):
mmu-miR-3087-3p, mmu-miR-1192, mmu-miR-195a-5p, mmu-miR-717, mmu-miR-503-5p, mmu-miR-497a-5p, mmu-miR-16-5p, mmu-miR-1264-3p, mmu-miR-3470b, mmu-miR-5125, mmu-miR-322-5p, mmu-miR-5119, mmu-miR-15b-5p, mmu-miR-495-3p, mmu-miR-15a-5p, mmu-miR-3473c, mmu-miR-3110-5p, mmu-miR-493-3p, mmu-miR-3071-5p, mmu-miR-1907

microRNA set: histone H2A-K13 ubiquitination (GO:0036351)
